Organism: Homo sapiens
Source: ChEA3 tissue library, osteoblast
Content: genes co-expressed with the factor in samples of this tissue

Co-expressed genes (300):
GREM2, LDB2, KCNK2, RARG, SH2D4A, EYA2, ZMIZ1, SERTAD2, OLFML3, SIK3, DIRAS1, NHS, POGK, ABHD5, STIM2, TMEM43, NFATC1, TCF7, ADAMTSL1, C11orf87, PCDHGB7, RPTN, PCDHGC3, SHISAL1, MID1,
ELFN1, NFIX, FGFR2, PDGFC, RAPH1, SLC9A5, IFT57, FAM120A, PCDHGA9, RALGPS2, FHOD1, CDK5RAP2, SLC41A1, ABHD2, PRDM4, TMOD2, POU6F1, PCDHGA11, SCFD2, PABPC5, CCDC92, ATP11A, CD109, LRRC73, DRGX,
RTL6, AHRR, MAP1A, MDFIC, ITGB7, SYT11, SYNJ2, QSER1, BACE1, INO80, RAB7B, SFTPA1, CAMKK2, MMP2, HYCC1, PRKD3, RANBP9, TMEM119, DSTYK, CCN4, LURAP1L, KRTAP1-1, TEX36, SPIN1, VSTM4,
CXXC5, FIP1L1, APOA1, ITGBL1, LRRC4, OLFML1, KLF13, TUB, CACNA1C, SH3D19, DNAH10OS, RTN4RL1, PXK, NECTIN1, ARHGAP32, SLC9A8, JAK1, CLBA1, PDZRN3, ANKRD13B, LTC4S, LRP3, ADAM12, RPL35AP31, ADAMTS2,
SEC16B, COL6A3, CTAGE7P, ATP8B2, IRX6, NOTCH2, SYNDIG1, FAM90A15, SH3BP4, DAB2IP, KAT14, SLC23A2, CFAP97, ANKRD29, ZNF664, RABGEF1, ZNF214, IFT38, RP5-905H7.10, ZNF135, FLRT3, PRRX1, LTBP2, SH3BP5, ATOH8,
TTL, LGR4, TULP3, ALX3, RP11-295K3.1, CHODL, CTSD, RAPGEF2, TIPE3, PLPP3, PLEKHG4, CPT1A, RXRA, DLX6, PLXNA4, TBC1D19, KANSL3, C21orf140, LAMA3, C5, ARMCX2, HHIPL2, SECISBP2, WNT10B, BAHCC1,
RP11-75L1.6, ZNF558, TLN2, VASN, PTPRG, MUM1, ITPK1, KRT19, RAET1E, ANKS6, HMGB3P7, PLEKHF1, ZDHHC7, FZD7, STK24, FOXJ2, RP11-389C8.1, PDE5A, NR4A3, FGFRL1, ZC3H12B, CCL27, ADAMTS3, SLC25A43, GGTLC3,
HS3ST1, TXLNB, SP1, CNTNAP2, KLF12, CYP1B1, SPTLC3, ARID1B, KDM1B, SMAD7, CST6, SNX21, ALPK2, NPHP4, WBP11P1, SNED1, KCND3, CYB561, ARHGAP35, EBAG9P1, ANKMY1, PCDHGB2, RPL29P28, ZFHX4, FGF14,
AUTS2, GTF2IRD1, GALNT1, GDF5, CRISPLD2, PLD5, RP3-454G6.2, TRAK1, ZMAT4, RP11-390G14.1, NGEF, RAB36, ZNF300, SIPA1L1, RP5-991C6.2, RUNX2, TNRC6C, RPL36AP35, SUB1P3, PCDHGC5, CLMP, MAP1B, FAM20B, RP13-644M16.5, MBNL3,
COL12A1, TEAD1, RP11-822E23.6, FBXW2, UBTF, EDN3, CIC, PER3, DAB2, RP11-23J9.7, ACE, RP1-93L7.4, RP11-511B7.1, RP11-622A1.1, RP11-960H2.2, SDC4P, TRBV6-5, SLC30A1, MAMLD1, FDPSP3, PTP4A2, RP11-413E6.2, LMNA, HECW2, AC092170.1,
RP11-140K17.2, SMKR1, DLG5, EGFR, RNH1, ATP9A, CDH11, MN1, ZNF521, ARHGEF12, ADD3, BAALC, ZFP3, GLIS2, SNX30, AC006153.3, ZNF623, ATMIN, CD47, EFNB1, RPL29P24, MINDY4, RP11-65B7.2, TMEM233, ZBTB14,
ALCAM, WI2-1896O14.1, SCARA3, NHSL2, PROSER1, RP11-549B18.3, NRG1, SUMO2P3, ZNF398, HOMER2, NFX1, SATB1, GCNT1, UGGT1, IL16, FBXO11, MIPEPP1, RCC1L, RP3-389A20.5, IL36R, RP11-745A24.1, DCLK1, AF228730.8, CH507-236L23.5, CRTC3

Transcription factor: IRX5 (iroquois homeobox 5)
